E2F8 (E2F transcription factor 8)
Homo sapiens, ChEA3 tissue library, circulatory

Content: genes co-expressed with the factor in samples of this tissue

Co-expressed genes (300):
CDCA7 KPNA2 BORA THRAP3 CKAP2 AC022182.2 CDC20P1 SKA3 HMMR KIF15 STEAP1B STMN1 BLM KNSTRN CHAC2 RIBC2 NPM1P9 PBK CCNB2 CYB5B PPT1 CDK1 XRCC6P2 NRM ACYP1
KIF4B RP11-618P13.1 CCNE2 APEX2 RBBP4P1 DBF4 FDPSP8 WBP1LP2 KIF20A ANLN HNRNPA1P8 SPINK5 DEPDC1 HMGB1 RP1-278E11.3 RP11-195B21.3 CTA-313A17.3 C1QTNF4 SDCBPP3 SGO2 YWHAE RP11-346M5.1 DLGAP5 SINHCAFP1 ANXA2P3
MSMP RRM1 RP11-170M17.2 HNRNPKP4 RANP6 PSMD11 GPR143 HMGB3 HOXA2 HSP90AB1 KIF24 RBMX TUBBP2 RP11-293I14.2 RP11-447H19.1 AC019050.1 FANCI RP11-405A12.1 PAICS ARHGAP19 VDAC3 ANXA2P1 RP11-760D2.10 ACRBP TUBBP6
H2AZP3 PPIAP31 RPL18AP7 ST13P5 GRM5 DPY19L2P4 NUSAP1 RAB38 CCT6P2 RP5-878I13.1 CCDC169-SOHLH2 PRC1 LDHBP2 ACTBP1 HNRNPA1P46 RP11-1072C15.1 UBE2T DEPDC1B RPSAP11 MCM10 RP11-397E7.1 UBE2NL ZNF512 RPS2P32 HNRNPA1P67
TAGLN2P1 LRRC37A6P XRCC5 ERAL1 CIP2A PRR11 PCLAF SUGT1P1 STIL RP11-312J18.5 CD46P1 RHOQP1 GLRA2 GAPDHP68 RPL36AP26 SUCLA2P1 PGK1P2 RP11-477G18.1 HNRNPKP2 RPL5P12 POLA1 RPL5P3 MRPL30P1 HNRNPA1 NUDCD1
CTD-2270N23.1 NCAPH RP11-382J24.2 DHFR RP11-417L14.1 LYPLA1P3 LIPT1 RP13-926M18.1 HROB HSPA8P7 SLC25A5P5 EEF1GP2 RP11-134K13.2 YWHAZP5 PSAT1P1 GYG1P3 HNRNPA1P7 TDP1 RPL7P22 CNOT7P1 HNRNPA1P32 GYG1P1 BEX5 CTD-2325A15.3 RPS10P5
PRXL2A RPS3AP25 AC073063.10 ARHGDIB RP11-62J1.3 ANXA2P2 RP11-382N13.3 HSPD1P2 HNRNPA1P58 FABP5P2 RP11-152C15.1 RP11-534L20.4 RP11-84C10.1 RPL21P134 MYL6P3 CENPK VPS35P1 UMPS MNS1 RP11-163G10.2 AC020983.5 RP11-393N4.2 PSMD12P1 SMC1A AC097523.1
ESCO2 NPM1P31 FDPSP1 RP11-173E2.1 SUPT16H AD000091.3 TRIM60P14 RP4-764D2.1 RP11-651P23.2 HNRNPA1P1 DPAGT1 MICOS10P3 RP11-101E3.5 RP11-760D2.7 ANKFN1 BRD7P2 XRCC6P5 BCAP31P1 POTEKP NPM1P34 RP11-51O6.1 GAPDHP31 RPL26P30 RPS3P6 RP11-85G20.1
GAPDHP73 RP11-507E23.1 RP11-142C4.4 CLIC1P1 EEF1E1P1 HNRNPA1P43 PSMC1P9 HSPD1P5 RP11-759L5.2 TUBAP4 CTC-512J14.5 SNX6P1 ZWILCH RPLP0P7 GAPDHP71 CELA3A RP11-400K9.2 RPL15P2 EIF4EP5 SOHLH2 CCT5P1 RPSAP9 CCDC138 TWF1P1 ERHP1
RP11-343H5.4 RP11-42O15.2 VPS26AP1 RPL13AP23 USP8P1 ST13P10 RP1-309K20.6 HSPD1 SLC6A2 HAUS1P2 RP11-278C7.1 CTCF UBE2NP1 PSMC1P11 RP13-258O15.1 RPL7P24 VDAC1P11 CYP51A1P1 RP11-1074O12.1 GAPDHP76 MRPL1 SUMO1P4 RNASEH1P2 HSP90AB6P RP5-837M10.1
AC092573.2 RP5-961K14.1 ST13P12 CTB-1144G6.5 PA2G4P1 RP11-196I18.3 RP11-481K9.4 ADGRF5P2 RP11-681N23.1 RPL17P43 OSTCP2 RPS23P1 RPL3P12 SEPTIN7P5 MRPL22 RP1-37E16.12 RP3-467N11.2 NPM1P28 RP11-456J20.1 RPL23AP29 KRT18P7 RP11-500M8.6 C12orf43 ENO1P1 RPL5P24
UBA52P3 RP11-812E19.5 EEF1GP4 HMGN2P19 SLC5A6 PPIL1 HNRNPA1P73 PTGES3P3 PPIAP19 RBMS2P1 MTND2P31 RP11-1036F1.1 RP11-1084J3.1 AC097711.1 RP11-305M3.2 SUMO2P20 HNRNPA1P41 YTHDF2P1 RP11-760D2.13 RPS26P6 RPL21P111 RP11-83M16.3 ABCD1P2 AF196972.4 WDHD1
